GO term: CUT catabolic process
Species: Gallus gallus
Database: Gene Ontology annotations
Description: The chemical reactions and pathways resulting in the breakdown of cryptic unstable transcripts (CUTs).
Identifier: GO:0071034
Synonyms: cryptic unstable transcript catabolic process
Parent terms: is a RNA catabolic process
Child terms with annotated genes: nuclear polyadenylation-dependent CUT catabolic process (2)
Aspect: biological process
Evidence codes: IBA biological aspect of ancestor; IEA electronic annotation

Genes annotated directly (4):
- DIS3 (DIS3 homolog, exosome endoribonuclease and 3'-5' exoribonuclease): involved in, IEA
- EXOSC10 (exosome component 10): involved in, IEA
- EXOSC3 (exosome component 3): involved in, IBA; IEA
- EXOSC2 (exosome component 2): involved in, IBA

Further genes annotated to more specific terms (1):
ZCCHC7
